DIHYDROLIPOYL DEHYDROGENASE COMPLEX
Homo sapiens, Enrichr library COMPARTMENTS Curated 2025

Set type: proteins located in a subcellular compartment
Resource: https://compartments.jensenlab.org/Search

Genes (10):
- BCKDHA (branched chain keto acid dehydrogenase E1 subunit alpha)
- ABHD11 (abhydrolase domain containing 11)
- BCKDK (branched chain keto acid dehydrogenase kinase)
- DLST (dihydrolipoamide S-succinyltransferase)
- OGDHL (oxoglutarate dehydrogenase L)
- DBT (dihydrolipoamide branched chain transacylase E2)
- KGD4 (alpha-ketoglutarate dehydrogenase subunit 4)
- OGDH (oxoglutarate dehydrogenase)
- LDHD (lactate dehydrogenase D)
- BCKDHB (branched chain keto acid dehydrogenase E1 subunit beta)
